microRNA set: CCDC117
Species: Homo sapiens
Database: miEAA, NPInter mature

microRNAs (83):
hsa-miR-146b-3p, hsa-miR-4251, hsa-miR-133a-3p, hsa-miR-612, hsa-miR-1303, hsa-miR-568, hsa-miR-326, hsa-miR-299-3p, hsa-miR-146a-3p, hsa-miR-549a-3p, hsa-miR-9-3p, hsa-miR-452-3p, hsa-miR-501-3p, hsa-miR-4262, hsa-miR-371a-3p, hsa-miR-378b, hsa-miR-1183, hsa-miR-577, hsa-miR-378c, hsa-miR-181b-5p, hsa-miR-181a-3p, hsa-miR-30d-3p, hsa-miR-181c-3p, hsa-miR-200b-3p, hsa-miR-323a-3p,
hsa-miR-29a-3p, hsa-miR-3155a, hsa-miR-1225-3p, hsa-miR-138-2-3p, hsa-miR-3163, hsa-miR-4329, hsa-miR-30a-3p, hsa-miR-429, hsa-miR-641, hsa-miR-4305, hsa-miR-30e-3p, hsa-miR-1285-3p, hsa-miR-29c-3p, hsa-miR-545-3p, hsa-miR-4280, hsa-miR-16-2-3p, hsa-miR-767-3p, hsa-miR-4330, hsa-miR-374a-3p, hsa-miR-500a-3p, hsa-miR-3122, hsa-miR-302c-3p, hsa-miR-590-3p, hsa-miR-29b-2-5p, hsa-miR-205-3p,
hsa-miR-618, hsa-miR-23a-3p, hsa-miR-888-3p, hsa-miR-4320, hsa-miR-200c-3p, hsa-miR-320e, hsa-miR-620, hsa-miR-23b-3p, hsa-miR-484, hsa-miR-502-3p, hsa-miR-3143, hsa-miR-548d-3p, hsa-miR-514a-3p, hsa-miR-133b, hsa-miR-1270, hsa-miR-605-5p, hsa-miR-15a-3p, hsa-miR-181d-5p, hsa-miR-1208, hsa-miR-4307, hsa-miR-7-2-3p, hsa-miR-29b-1-5p, hsa-miR-876-3p, hsa-miR-130a-3p, hsa-miR-378a-3p,
hsa-miR-582-3p, hsa-miR-466, hsa-miR-330-3p, hsa-miR-375-3p, hsa-miR-186-3p, hsa-miR-877-3p, hsa-miR-422a, hsa-miR-195-3p
